Organism: Homo sapiens
Source: DISEASES (Jensen lab), knowledge channel; confidence from 1 to 5

Genes annotated directly (1):
- MTHFR (methylenetetrahydrofolate reductase): confidence 5, MedlinePlus

Further genes annotated to more specific terms (1):
NOTCH3

Term: spina bifida
A neural tube defect that is characterized by incomplete closing of the spine and membranes around the spinal cord during early development.
Identifier: DOID:0080016
Synonyms: cleft spine; open spine; rachischises; rachischisis; schistorrhachis; Spina Bifidas
Parent terms: is a neural tube defect
Child terms with annotated genes: meningocele (1)
